# transcription initiation-coupled chromatin remodeling

Organism: Drosophila melanogaster
Source: Gene Ontology annotations
Aspect: biological process
Evidence codes: IBA biological aspect of ancestor; IDA direct assay; IGI genetic interaction; IMP mutant phenotype; NAS non-traceable author statement

An epigenetic mechanism of regulation of gene expression that involves chromatin remodeling to capacitate gene expression by either modifying the chromatin fiber, the nucleosomal histones, or the DNA.

Genes annotated directly (15):
- Ada3 (transcriptional Adaptor 3): involved in, IMP PMID:17967867
- Arp6 (Actin-related protein 6): involved in, IMP PMID:32432549
- ash1 (absent, small, or homeotic discs 1): involved in, IMP PMID:8555105
- ash2 (absent, small, or homeotic discs 2): involved in, IMP PMID:8555105
- brm (brahma): involved in, IMP PMID:22493065
- CG10931 (uncharacterized protein): involved in, IBA
- esc (extra sexcombs): involved in, NAS PMID:7556071
- gpp (grappa): involved in, IGI with Abd-B PMID:15371351; IMP PMID:15371351
- Mekk1 (Mekk1): involved in, IMP PMID:21703449
- Mnn1 (Menin 1): involved in, IBA
- pho (pleiohomeotic): involved in, IDA PMID:10433918
- tara (taranis): involved in, IGI with brm PMID:11861561; IGI with Pc PMID:11861561; IGI with trx PMID:11861561; IGI with ph-p PMID:11861561; 2 more
- tna (tonalli): involved in, IGI with Pc PMID:12466201
- Utx (Utx histone demethylase): involved in, IMP PMID:22493065; IMP PMID:24336022
- wds (will die slowly): involved in, IBA

Identifier: GO:0045815
Synonyms: chromatin-mediated maintenance of transcription; epigenetic maintenance of chromatin in transcription-competent conformation; maintenance of chromatin in transcription-competent conformation; transciptional initiation-coupled chromatin remodeling; transcription initiation coupled chromatin remodeling; transcription initiation coupled chromatin remodelling
Parent terms: is a positive regulation of gene expression, epigenetic; part of transcription initiation at RNA polymerase II promoter
